Organism: Rattus norvegicus
Source: Alliance of Genome Resources disease annotations
Evidence codes: IEA electronic annotation

Associated genes (1):
- Tubb2a (tubulin, beta 2A class IIa): implicated via orthology, IEA based on TUBB2A (Hsa)

Disease: complex cortical dysplasia with other brain malformations 5
A complex cortical dysplasia with other brain malformations that has material basis in autosomal dominant inheritance of heterozygous mutation in the tubulin beta 2A class IIa (TUBB2A) gene on chromosome 6p25.
Identifier: DOID:0090135
Synonyms: CDCBM5
Parent terms: is a autosomal dominant disease; is a complex cortical dysplasia with other brain malformations
